Organism: Danio rerio
Source: ZFIN single-gene phenotypes, by affected structure or process
Aspect: biological process

Genes whose perturbation gives this phenotype (1):
- ikzf1 (IKAROS family zinc finger 1 (Ikaros)): (disrupted) ikzf1<t24980/t24980>; fr101Tg; fr103Tg/fr103Tg ZDB-PUB-120223-12

Phenotype: obsolete lymphoid lineage cell migration into thymus involved in thymus epithelium morphogenesis
OBSOLETE. Any lymphoid lineage cell migration into thymus that is involved in thymus epithelium morphogenesis.
Identifier: GO:1902550
Synonyms: lymphoid lineage cell migration into thymus involved in thymic epithelium morphogenesis; lymphoid lineage restricted progenitor cell migration into thymus involved in thymic epithelium morphogenesis; lymphoid lineage restricted progenitor cell migration into thymus involved in thymus epithelium morphogenesis
